Curated Gene Ontology annotations of one organism
Evidence codes: IDA direct assay; ISS sequence or structural similarity

N-acetylglucosamine-6-sulfatase activity (molecular function, GO:0008449)
- SULF1 (Extracellular sulfatase Sulf-1): enables, IDA PMID:17855356

arylsulfatase activity (molecular function, GO:0004065)
- SULF1: enables, ISS

gonadotropin-releasing hormone receptor binding (molecular function, GO:0031530)
- Q6GUL0 (Progonadoliberin): enables, ISS

microtubule plus-end binding (molecular function, GO:0051010)
- MAPRE1 (Microtubule-associated protein RP/EB family member 1): enables, ISS

protein homodimerization activity (molecular function, GO:0042803)
- FLT4 (Vascular endothelial growth factor receptor 3): enables, ISS

receptor ligand activity (molecular function, GO:0048018)
- GH (Somatotropin): enables, ISS

vascular endothelial growth factor receptor activity (molecular function, GO:0005021)
- FLT4: enables, ISS

CD4-positive, alpha-beta T cell activation (biological process, GO:0035710)
- IL-18 (Interleukin-18): involved in, ISS

attachment of mitotic spindle microtubules to kinetochore (biological process, GO:0051315)
- MAPRE1: involved in, ISS

bone development (biological process, GO:0060348)
- SULF1: involved in, ISS

cartilage condensation (biological process, GO:0001502)
- SULF1: involved in, IDA PMID:17061267

cartilage development (biological process, GO:0051216)
- SULF1: involved in, ISS

cell adhesion (biological process, GO:0007155)
- SULF1: involved in, IDA PMID:16289059

chondrocyte development (biological process, GO:0002063)
- SULF1: involved in, ISS
- BMPR-IB (receptor protein serine/threonine kinase): involved in, ISS

cilium assembly (biological process, GO:0060271)
- CEP162 (Centrosomal protein of 162 kDa): involved in, ISS

cortisol secretion (biological process, GO:0043400)
- D3GGW5 (Interleukin-1): involved in, ISS

defense response to Gram-negative bacterium (biological process, GO:0050829)
- D0F1S0 (Beta-defensin-like domain-containing protein): involved in, ISS

embryonic skeletal system development (biological process, GO:0048706)
- SULF1: involved in, ISS

endochondral bone morphogenesis (biological process, GO:0060350)
- BMPR-IB: involved in, ISS

esophagus smooth muscle contraction (biological process, GO:0014846)
- SULF1: involved in, ISS

establishment of mitotic spindle orientation (biological process, GO:0000132)
- MAPRE1: involved in, ISS

glial cell-derived neurotrophic factor receptor signaling pathway (biological process, GO:0035860)
- SULF1: involved in, ISS

heparan sulfate proteoglycan metabolic process (biological process, GO:0030201)
- SULF1: involved in, IDA PMID:17855356

innervation (biological process, GO:0060384)
- SULF1: involved in, ISS

kidney development (biological process, GO:0001822)
- SULF1: involved in, ISS

limb joint morphogenesis (biological process, GO:0036022)
- SULF1: involved in, IDA PMID:17061267

muscle cell proliferation (biological process, GO:0033002)
- MSTN (Growth/differentiation factor 8): involved in, ISS

negative regulation of angiogenesis (biological process, GO:0016525)
- SULF1: involved in, ISS

negative regulation of apoptotic process (biological process, GO:0043066)
- GH: involved in, ISS

negative regulation of cell migration (biological process, GO:0030336)
- SULF1: involved in, ISS

negative regulation of chondrocyte proliferation (biological process, GO:1902731)
- BMPR-IB: involved in, ISS

negative regulation of endothelial cell proliferation (biological process, GO:0001937)
- SULF1: involved in, ISS

negative regulation of fibroblast growth factor receptor signaling pathway (biological process, GO:0040037)
- SULF1: involved in, ISS

negative regulation of gene expression (biological process, GO:0010629)
- GH: involved in, ISS

negative regulation of microtubule polymerization (biological process, GO:0031115)
- MAPRE1: involved in, ISS

negative regulation of myoblast proliferation (biological process, GO:2000818)
- MSTN: involved in, ISS

negative regulation of prostatic bud formation (biological process, GO:0060686)
- SULF1: involved in, ISS

negative regulation of satellite cell differentiation (biological process, GO:1902725)
- MSTN: involved in, ISS

negative regulation of skeletal muscle satellite cell proliferation (biological process, GO:1902723)
- MSTN: involved in, ISS

oviduct epithelium development (biological process, GO:0035846)
- GH: involved in, ISS

positive regulation of BMP signaling pathway (biological process, GO:0030513)
- SULF1: involved in, ISS

positive regulation of Wnt signaling pathway (biological process, GO:0030177)
- SULF1: involved in, ISS

positive regulation of canonical Wnt signaling pathway (biological process, GO:0090263)
- SULF1: involved in, IDA PMID:11533491

positive regulation of cartilage development (biological process, GO:0061036)
- BMPR-IB: involved in, ISS

positive regulation of gene expression (biological process, GO:0010628)
- GH: involved in, ISS

positive regulation of lymphocyte proliferation (biological process, GO:0050671)
- IL-18: involved in, ISS

positive regulation of protein localization (biological process, GO:1903829)
- MAPRE1: involved in, ISS

positive regulation of smooth muscle cell proliferation (biological process, GO:0048661)
- SULF1: involved in, IDA (results in division of vascular associated smooth muscle cell) PMID:16289059

positive regulation of type II interferon production (biological process, GO:0032729)
- IL-18: involved in, ISS

protein autophosphorylation (biological process, GO:0046777)
- FLT4: involved in, ISS

protein localization to astral microtubule (biological process, GO:1902888)
- MAPRE1: involved in, ISS

protein localization to microtubule (biological process, GO:0035372)
- MAPRE1: involved in, ISS

proteoglycan biosynthetic process (biological process, GO:0030166)
- BMPR-IB: involved in, ISS

response to cold (biological process, GO:0009409)
- B2MV58 (Inducible heat shock protein 70): involved in, ISS

response to heat (biological process, GO:0009408)
- B2MV58: involved in, ISS

response to progesterone (biological process, GO:0032570)
- Q4VTT7 (Zona pellucida sperm-binding protein 3): involved in, ISS

response to testosterone (biological process, GO:0033574)
- Q4VTT7: involved in, ISS

vascular endothelial growth factor receptor signaling pathway (biological process, GO:0048010)
- SULF1: involved in, ISS

vascular endothelial growth factor signaling pathway (biological process, GO:0038084)
- FLT4: involved in, ISS

Golgi apparatus (cellular component, GO:0005794)
- MAPRE1: located in, ISS

apical part of cell (cellular component, GO:0045177)
- Q4VTT7: located in, ISS (part of granulosa cell)

axonemal microtubule (cellular component, GO:0005879)
- CEP162: located in, ISS

cell surface (cellular component, GO:0009986)
- SULF1: located in, IDA PMID:11533491; located in, IDA PMID:17855356; located in, ISS

centriole (cellular component, GO:0005814)
- CEP162: located in, ISS

cortical microtubule cytoskeleton (cellular component, GO:0030981)
- MAPRE1: located in, ISS

cytoplasm (cellular component, GO:0005737)
- MAPRE1: located in, ISS
- FLT4: located in, ISS

endoplasmic reticulum (cellular component, GO:0005783)
- SULF1: located in, IDA PMID:17855356

extracellular region (cellular component, GO:0005576)
- PRL (Prolactin): located in, ISS
- Q4VTT7: located in, ISS
- SULF1: located in, IDA PMID:17855356
- MSTN: located in, ISS

membrane raft (cellular component, GO:0045121)
- SULF1: located in, ISS

microtubule (cellular component, GO:0005874)
- MAPRE1: is active in, ISS; located in, ISS

mitotic spindle pole (cellular component, GO:0097431)
- MAPRE1: is active in, ISS

nucleus (cellular component, GO:0005634)
- FLT4: located in, ISS

plasma membrane (cellular component, GO:0005886)
- MAPRE1: located in, ISS
- FLT4: located in, ISS

spindle (cellular component, GO:0005819)
- MAPRE1: colocalizes with, ISS

Organism: Coturnix coturnix
